Organism: Xenopus laevis
Source: Alliance of Genome Resources disease annotations
Evidence codes: IEA electronic annotation

Associated genes (1):
- pnpo.S: implicated via orthology, IEA based on PNPO (Hsa)

Disease: pyridoxamine 5'-phosphate oxidase deficiency
A vitamin metabolic disorder characterized by vitamin B6 deficienc resulting in neonatal-onset of severe seizures that can be controlled with pyridoxal 5'-phosphate treatment that has material basis in homozygous or compound heterozygous mutation in PNPO on 17q21.32.
Identifier: DOID:0111329
Synonyms: PNPOD; PNPO deficiency; PNPO-Related Neonatal Epileptic Encephalopathy; Pyridoxal 5'-Phosphate-Dependent Epilepsy; pyridoxal phosphate-dependent seizures; pyridoxal phosphate-responsive seizures
Parent terms: is a vitamin metabolic disorder; is a epilepsy; is a Brain Hypoxia-Ischemia; is a Metabolic Brain Diseases
